Esrra (estrogen related receptor, alpha)
Mus musculus, ChIP-Atlas target genes

Method: ChIP-seq peaks within 1 kb of the transcription start site, averaged over public experiments; at most 1,000 genes are listed

Genes ranked by mean peak score (1000):
Med23, Esrra, Eno1, Phf5a, Aco2, Ndufs7, Aldoa, Clybl, Sh2b1, Ndufb4, Cabcoco1, Zmat5, Uqcr10, Klhl24, Micos10, Haus1, Atp5f1a, Rab5if, Zfp27, Atp5mc3, Mpv17l2, Sdhb, Jund, Mtch2, Ppia,
Atp5f1b, Polr2m, Nyx, Sdha, Ccdc127, Ldhb, Cox20, Rab21, Cox5a, Gpi1, Vwa8, Rb1cc1, Slc25a39, Cpped1, Atp5mj, Alkbh7, Gpcpd1, Oplah, Trap1, Letmd1, Asmt, Hspa9, Ogdh, Atp5pf, Atp5mg,
Gtpbp4, Tmem161b, Galntl5, Palld, Kin, Atp5f1c, Idh3a, Trp53inp2, Tbkbp1, Fuom, BC028528, Coq7, Pex2, Rarb, Islr2, B4galt5, Calu, Cluh, Clec2d, Nipsnap2, Trip12, Fbxo36, Nmnat1, Lzic, Uqcrc1,
Hemk2, Gabpa, Gm38396, Cyth1, Exoc3, Rdh13, Arf1, Nadsyn1, Dhcr7, Zfp97, Khdrbs3, Rdh14, Chchd3, Ca2, Got1, Mycbp, Dmtn, Tnrc6b, Glrx3, Tesk1, Mtx2, Acadm, Gm9222, Abcb8, Ppp1r10,
Mrps18b, Pyurf, Mcrip2, Mcur1, Ndufa2, Ik, Slx4ip, Mkks, Nudt3, Got2, Tmem106b, Vps13c, U2surp, Slc25a3, Timm8b, Sdhd, Cox7c, Zfp768, Cox8a, Stxbp4, Cox11, Ndufb5, Mrpl47, Slc3a2, Smim20,
Pgm1, Cox10, Cyp2u1, Pdk2, Slc25a4, Wdr82, Cox7a2, Cend1, Cox17, Afg1l, Emc4, Pmf1, Sgk3, Atp5mc2, Pdss1, Sfi1, Mrps35, Orai1, Etfa, Ndufv2, Amacr, Rilp, Ndufaf4, Shb, Cep70,
BC004004, Cyc1, Mpc1, Zfp457, Sspn, Plscr2, Cbfa2t2, Rnmt, Mims1, Sacm1l, Ndufs3, Kbtbd4, Pdk4, Wnt5b, Tmco4, Aifm2, Hectd1, Kng2, H1f2, Sec14l4, Cebpb, Srek1ip1, Cwc27, Ndufs1, Eef1b2,
Osbpl1a, Gde1, Gna12, Grsf1, Pank1, Gapdh, Lypla1, Bcl3, Uqcrc2, Tfrc, Commd5, Atp5po, Nr1d2, Uck1, Irgq, Ddx39b, Nfyc, Ilrun, A930018P22Rik, 2310061I04Rik, Retreg1, Cpeb3, Mdc1, Pabpc4, Arrdc5,
Abhd17c, Entpd5, Bbof1, Osbpl2, Mtres1, Hpdl, Ech1, Hdhd3, Cox6c, Slc4a8, Ccser2, Lman2, Desi2, Arhgef12, Tomm40l, Vipas39, Ctsd, Ahsa1, Tmem171, Agl, Isca1, H1f7, H4c3, Fam53b, Cfl2,
Rfc4, Ndrg3, Cpn2, Nme2, Tor1aip2, Tor1aip1, Gtf2ird1, Oxa1l, Sod2, Apoa2, Slc25a5, Syt2, Pdcl3, Atxn2, Ogt, Ptcd3, Polr1a, Mfn2, Slc25a46, Atp10d, 2300009A05Rik, Galnt9, Ifi27, Abhd11, Aptx,
Mrpl36, Rnf182, Dux, Bkgd, Pex5, LOC114841036, Fkbp2, Pex11g, Smg5, Snx29, Cycs, Tmem11, Ndufc2, Brwd1, Sdhc, Mpz, Zfp1006, Fam162a, Mix23, Vps13d, Samm50, Cox7a1, Cd36, Ptpa, Crat,
Slc22a5, Ndufs2, Idnk, Ap5s1, Phpt1, Tle5, Pdcd11, Atp5mk, Tomm5, Siah1a, Sox12, Furin, Mrpl34, Etfrf1, Dnai7, Flad1, Atp1b1, Ltbp3, Adcy7, Oxnad1, Dph3, Rabl3, Gtf2e1, Hacl2, Mul1,
Mtrf1l, Atp5me, Calr3, Perm1, Hcn2, Ugt3a2, Grk3, Fh1, Trmt2b, Cmpk1, Ndufa12, Ptbp1, Sod3, Thrap3, Ctsb, Mynn, Eif1ad, Banf1, Acsl1, Ankrd23, Narf, Endog, Rsad1, Bmp2k, Tmem120b,
Naa35, Rps8, Rbm17, Mrps21, Cisd1, Dhx8, Wdr77, Atp5pb, Proca1, Ppif, Miga2, Kpna7, Cs, Ubac1, Mob1b, Tlr3, Psmc3ip, Tmem177, Iscu, Smg1, Mief2, Dhx58, Uqcc3, Sorbs3, Prmt2ip,
Stard5, Klhdc7a, Metrnl, Lrrc52, Defb42, Urgcp, Nfx1, Cpt1b, Ndufa3, Zmynd12, Rsph3a, Ppcs, Fastk, Coq9, Ciapin1, Ppp5c, Rtn4rl1, Mrpl39, Lmod1, Kctd1, Slc35e2, Spata17, Gpatch2, Cox5b, Acaa2,
Acot3, Oaz1, Ppp1cb, AW549877, Zfp7, Jun, Nfe2, Akap7, Ywhag, Rsph3b, Lif, Hagh, Fahd1, Gm51573, Mocs2, H4c4, Zfp629, Phf14, Coxfa4, Ldlrad4, Plin5, Immt, Uqcrb, Ramacl, Fubp3,
Kctd2, Fastkd1, Atp5pd, Stard7, Glrx, Dnm1l, Msi2, Zfp777, Dip2a, Naa20, Il15ra, Vcl, Psma6, Ppm1d, Zfp691, Slc37a4, Ptgr2, Uqcrfs1, Mff, Tbc1d32, Timm10, Me3, Lifr, Crkl, Trp53rkb,
Pacs1, Mrpl15, Ndrg2, Cox7b, Ndufa6, Atg10, Arf4, Tab1, Ndufv1, Zfp142, Bcs1l, Sema4b, Rangap1, Map2, Nmt1, Rab17, Dpp3, Mdh1, Tmem129, Tacc3, Afg3l2, Zfp326, Mfn1, Echs1, Uspl1,
Exosc4, Tpte, Wdpcp, Acyp2, Slc19a2, Pfkm, Plk2, Atf1, Rbms1, Phyh, Qrsl1, Tmem182, Gfm1, Zcchc24, Tdp2, Acot13, Rnase10, Prdm11, Uqcrq, Tlcd5, Fam120a, Tchhl1, Card19, Cenpa, Mrpl42,
Fmo1, Cyp2d22, Cox7a2l, Drg2, Slc25a28, Ndufb6, Nrg4, Fcna, Sirt5, Fam90a1b, Apoo, Epb41, Zbtb43, Esrrg, Edrf1, Ccdc117, Trak1, Mapre3, Tmem53, Impa2, Armh1, Ptdss2, Lyrm7, Zfp62, Speg,
Smg8, Ccdc174, Spata31e2, Sirt3, Psmd13, Armc1, Wnt9b, Fam193a, H4c14, Dnaja3, Hadh, Slc25a51, Kxd1, Mapk8, Macf1, Tbrg4, Timm9, 2700049A03Rik, G3bp1, Hspa8, Zfp106, Serbp1, Dnaaf9, As3mt, Nme1,
Crk, Capn8, Mrpl44, Neurl4, 2810408A11Rik, Rnasel, Zfp644, Nudt12, Mapk1, Chchd2, Prkaca, Plekha8, Timm13, Timm23, Mat2a, Blvra, Ccnl2, Txn2, Srl, Prkaa2, Pde8a, Tmem135, Parp16, Mrps31, Cox18,
Cers2, Pnpla8, Fzd4, Syn2, Rnf5, Glt28d2, Fdx1, Mrpl12, Rbpms2, Ankrd9, Ppara, Hif1an, Ghdc, Akap10, Ndufab1, Ier2, Trdmt1, Arhgef19, Ginm1, Zfp655, Suclg1, Tep1, Grn, Tmed2, Zfp706,
Uqcr11, Gid4, Dync2i2, Smim8, Nadk, Dyrk1a, H3c13, H2bc18, Zfp36, Srpra, Foxred1, Rabep1, Smim13, Hoxa5, Txndc11, Usp37, Unc50, Ndufs4, Coa5, Cnot9, Eif4h, Timm50, Nmnat3, Parg, Sart3,
Timm17a, Mrpl1, Mpp7, Ddo, H2ac21, Pgam1, Cdc14a, Crip2, Ecsit, Dcakd, Cyrib, Ttpa, Senp1, Ubp1, Ndufs8, Gns, Ncapd2, Mrpl51, Pccb, Ndufc1, Disp1, Tstd3, Ccne1, Cyhr1, Cox6a1,
Psap, Ak3, Atp5mf, Coq8a, Tmem147, Adig, Sgk2, Nap1l4, H4f16, Sybu, Smyd4, Rpa1, Sh3kbp1, Cuedc2, Pck1, Ldlrap1, Zmynd8, Apc2, Mrps33, Zfpm1, Wdfy3, Pla2g12a, Ndufb7, Megf9, Bola3,
Pi4kb, Uqcrh, Lrrc41, Galk2, Cops2, Retsat, Elmod3, Fabp4, Churc1, Shld1, Atp5f1e, Tpt1, Asb16, Fem1b, Il15, Garnl3, Lsm8, Gosr1, 1600014C23Rik, Ubtf, Chd1l, Polg, Fbh1, Ankrd16, Rsrp1,
Grifin, Ndufa9, Id1, Ube2f, H4c8, Upp1, Cdc14b, Gucy2g, Gk, Ccnt2, Epas1, Tut1, Kifc3, Chpt1, Patl1, Cdh1, Rrp15, Alkbh6, Chchd1, Kcng4, Ddx20, Dazap1, Gdap1l1, Ndufa8, Morn5,
Vat1l, Zfp787, Dhx33, Gm27021, Emc8, Cox4i1, Ap1g2, Ces1d, Tefm, Clmb, Srsf4, Uqcc6, Chordc1, Tmem87a, Ganc, Slc16a1, Vps11, Otop1, Trp53rka, Elavl1, Vps51, Strip1, Zfp93, Dbi, 3110009E18Rik,
Acads, Taco1, Dnajc15, Wdr36, S100a13, Tmem267, Ttc22, Dhdh, Chchd5, St6gal1, Slco4a1, Mphosph10, Mcee, Hinfp, Dner, Vmac, Tmem43, S100a1, Ndufa11, Neil2, Pafah2, Pm20d1, Steap3, Lcn2, Hdhd2,
Haus4, Ppp6r3, Maea, Zfand5, Ccdc170, Sptlc2, Nqo2, Mgrn1, Tpi1, Dlc1, Ablim1, Rrn3, Hpd, Lynx1, Angptl8, Kmt2e, Gpr3, Kmt5a, Fxyd1, Prelid3b, Bard1, Poc1a, Icam2, Arel1, Lpin1,
Tmx2, Rdm1, Med19, Cdk13, Ppp2r2d, Mapk1ip1, Ndufs5, Igfals, Usp19, Chchd4, Hspe1, Hspd1, Gadd45gip1, Ccdc138, Ppp1r18, Etfdh, 4930579G24Rik, Hadhb, Hadha, Btbd16, Plec, Magi3, Fmc1, Pdgfd, Ciart,
Trpm7, Dglucy, D17H6S53E, Mrs2, Kyat1, Lmcd1, Zfp146, Uqcc5, Rmnd1, Dcph1, Ak1, Rcan1, Add3, Tppp3, Smap2, Nuf2, Akap1, Zfp617, Ndufaf5, Esf1, Tedc2, Slc6a19, Rbm39, Ralgapb, Aspa,
Acadvl, Dus1l, Comtd1, Acp5, Atp2a2, Dnajc27, Itih5, Ddx56, Arap1, Tmem170b, Btbd1, Tssk6, Ndufa13, Dennd4c, Spred2, Fancd2, Emc3, Lsg1, Atox1, Luc7l, Myo5a, Pld6, Ube2q1, Rab35, Ttc39b,
Coq10a, Marveld1, Bbs4, Ndufa10, Nsun7, Idh3g, Cdip1, Mppe1, Dipk2a, Atp6v1e1, Pon3, Pdcd7, Txnl4b, Dhx38, Yipf2, Timm29, Mrap, Sdhaf4, Popdc2, Stub1, Fxn, Cln8, C3, Tcim, Cep152,
Slc22a4, Dlat, Gmnn, Stx18, Kansl3, Nfe2l2, Lims2, Depp1, Txlng, Sik3, Ca8, Prdx3, Dhx35, Zdhhc23, Cmc1, Rab12, Slc47a1, Slc2a4, Dcun1d4, Slc25a15, Gm20346, St6galnac4, Gm5165, Tmem101, Galnt10,
St3gal3, Tmx4, Rpl35a, Iqcg, D5Ertd579e, Hmgcs1, Pkp4, Ciao2a, Pla2g15, Emsy, Bms1, Psmb3, Mtfp1, Cerk, Camp, Ung, Hp, Rps7, Rpl29, Eogt, Tmem120a, Fbxl22, Lpp, Akirin2, Spg7,
Vdac1, Vdac2, E2f3, Pus10, Luzp1, Serhl, Ciao3, Aox1, Eapp, Gramd1b, Nsa2, Gfm2, Ap3s2, Lrrc59, Card9, Rpl27, Fam110d, Pfn4, Tacr2, Rpl37rt, Rasl2-9, Masp2, Sugct, Mplkip, Kansl2,
Tpcn1, Drc10, Fxr2, Idh3b, Pgap4, Isy1, Atad3a, Nr3c1, Trak2, Krr1, Or12j5, Styxl1, Mdh2, Wsb2, Ppdpf, Mad2l1, Ipo7, Cacng4, Mrpl3, Ap2a2, Ptpmt1, Adtrp, Fam234b, Rbm34, Mrpl30,
Mitd1, Foxn2, Rasl10a, Apoc3, Cyp1a1, Gm826, Tatdn1, Ndufb9, Orm1, Inppl1, Baz1b, Arhgef17, Pigq, Slc25a45, Sec24c, Prcc, Mtx1, Fibin, Mup21, Ugp2, Tfb1m, Cox6b1, Asap1, Fitm2, Cep120
